Organism: Homo sapiens
Source: Enrichr library Elsevier Pathway Collection
Set type: genes taking part in a curated pathway
Resource: http://www.transgene.ru/disease-pathways/

Genes (97):
FASLG, HLA-DRB3, VDR, SST, ITGA4, TIMP1, FYN, m_Idd9.1, HLA-DQA1, IL2, IAPP, TP53, CD8A, IL18, CALCA, ICAM1, TNF, TRB, CD4, APOC3, IDO1, COL18A1, IL2RA, INS, PTGS2,
CSF2, TLR2, GAD1, TLR4, ICOS, PARP1, m_Idd11, CD80, SOCS1, ACE, HLA-DRB1, IL1B, PDX1, LEP, EDNRA, FAS, HP, m_Idd9, m_Idd4, AGT, SERPINA1, PRF1, ALB, SLC11A1, PTPRN2,
KLRK1, CCL4, IL11, IGF1, m_Idd6, IL4R, CD274, NOS2, IL10, KCNJ11, IL6, IFNB1, HSPD1, CYP27B1, IL21, TGFB1, HMOX1, IL13, CCL2, CD40, IL4, CXCL12, PTPN22, TAB2, CD40LG,
CD28, GAD2, CXCL10, CTLA4, LEPR, IL15, IFNG, HLA-DRB5, GH1, IDDM14, MBL2, PDCD1, IFIH1, m_Idd3, HLA-DQB1, CCR5, FOXP3, IL12B, HLA-DPB1, TNFSF10, GCG, PPARG

Set: Proteins Involved in Diabetes Mellitus Type 1
